# TMP (HMDB01227)

Organism: Homo sapiens
Source: Enrichr library HMDB Metabolites
Set type: enzymes and proteins linked to a metabolite
Resource: http://www.hmdb.ca/downloads

Genes (13):
NT5C3A, TK1, NT5C1B, CANT1, ENTPD3, DTYMK, TYMS, NT5M, NT5C2, NT5C1A, NT5C, ENTPD1, ENTPD8
